Organism: Mus musculus
Source: Alliance of Genome Resources disease annotations
Evidence codes: IEA electronic annotation

Associated genes (1):
- Fanci: implicated via orthology, IEA based on FANCI (Hsa)

Disease: Fanconi anemia complementation group I
A Fanconi anemia that has material basis in homozygous or compound heterozygous mutation in the FANCI gene on chromosome 15q26.
Identifier: DOID:0111091
Synonyms: FANCI; FANCI-related disorder
Parent terms: is a autosomal recessive disease; is a Fanconi anemia
